Disease: gastrointestinal system cancer
Species: Caenorhabditis elegans
Database: Alliance of Genome Resources disease annotations
Description: An organ system cancer located in gastrointestinal tract that is manifested in organs of the gastrointestinal system.
Identifier: DOID:3119
Synonyms: cancer of digestive system; cancer of gastrointestinal tract; cancer of the digestive system; cancer of the gastrointestinal tract; digestive system cancer; digestive system cancers
Parent terms: is a organ system cancer; is a Gastrointestinal Neoplasms
Child terms with annotated genes: pharynx cancer (107); hepatobiliary system cancer (461); intestinal cancer (400); stomach cancer (218); esophageal cancer (161); oral cavity cancer (141); gastrointestinal lymphoma (1); gastrointestinal stromal tumor (21)
Further genes annotated only to more specific terms: 784
Evidence codes: IEA electronic annotation

Associated genes (3):
- sma-4 (Dwarfin sma-4;MH2 domain-containing protein): implicated via orthology, IEA based on SMAD4 (Hsa)
- cest-2.1 (Carboxylesterase type B domain-containing protein): implicated via orthology, IEA based on CES1 (Hsa)
- apr-1 (Adenomatous polyposis coli protein;Adenomatous polyposis coli protein-related protein 1): implicated via orthology, IEA based on Apc (Dme), Apc2 (Dme)
